Gene set: 15479729-Table1
Species: Homo sapiens
Database: Harmonizome dataset GeneSigDB Published Gene Signatures
Study: PMID:15479729
Link: http://genesigdb.org/genesigdb/signaturedetail.jsp?signatureId=15479729-Table1
Set type: PubMedID
Association: gene-PubMedID associations by PubMedID of publication reporting gene signature
Measurement: association by data aggregation

Genes (38):
- HLA-DRB4 (major histocompatibility complex, class II, DR beta 4)
- EHMT2 (euchromatic histone lysine methyltransferase 2)
- TNFRSF9 (TNF receptor superfamily member 9)
- ITGA4 (integrin subunit alpha 4)
- CD38 (CD38 molecule)
- TNFRSF14 (TNF receptor superfamily member 14)
- IFNGR2 (interferon gamma receptor 2)
- IGLJ3 (immunoglobulin lambda joining 3)
- CD74 (CD74 molecule)
- KDELR2 (KDEL endoplasmic reticulum protein retention receptor 2)
- CD79B (CD79b molecule)
- EBI3 (Epstein-Barr virus induced 3)
- RARG (retinoic acid receptor gamma)
- LRRC23 (leucine rich repeat containing 23)
- CD44 (CD44 molecule (IN blood group))
- CSF2RB (colony stimulating factor 2 receptor subunit beta)
- VPS13D (vacuolar protein sorting 13 homolog D)
- CD83 (CD83 molecule)
- IL13 (interleukin 13)
- LGALS1 (galectin 1)
- IL10 (interleukin 10)
- LILRB4 (leukocyte immunoglobulin like receptor B4)
- IL7 (interleukin 7)
- NTN3 (netrin 3)
- LGALS3 (galectin 3)
- IL6R (interleukin 6 receptor)
- JCHAIN (joining chain of multimeric IgA and IgM)
- CD79A (CD79a molecule)
- ITGB1 (integrin subunit beta 1)
- HLA-DMA (major histocompatibility complex, class II, DM alpha)
- HLA-DQB1 (major histocompatibility complex, class II, DQ beta 1)
- IFNAR2 (interferon alpha and beta receptor subunit 2)
- SOCS3 (suppressor of cytokine signaling 3)
- RELB (RELB proto-oncogene, NF-kB subunit)
- TGFBR2 (transforming growth factor beta receptor 2)
- CD3G (CD3 gamma subunit of T-cell receptor complex)
- SDCBP (syndecan binding protein)
- MME (membrane metalloendopeptidase)
